Set: Norovirus Hu/GII/Seoul1367/KOR/2010 nonstructural protein
Species: Homo sapiens
Database: Enrichr library Virus-Host PPI P-HIPSTer 2020
Set type: human proteins that interact, or are predicted to interact, with a virus or viral protein
Resource: http://phipster.org/

Genes (52):
- ABL1 (ABL proto-oncogene 1, non-receptor tyrosine kinase)
- APP (amyloid beta precursor protein)
- ATM (ATM serine/threonine kinase)
- BAG3 (BAG cochaperone 3)
- BRCA1 (BRCA1 DNA repair associated)
- CALR (calreticulin)
- CBX5 (chromobox 5)
- CD8A (CD8 subunit alpha)
- CDK2 (cyclin dependent kinase 2)
- CFTR (CF transmembrane conductance regulator)
- CSNK2A1 (casein kinase 2 alpha 1)
- CTNNB1 (catenin beta 1)
- CUL1 (cullin 1)
- CUL3 (cullin 3)
- DIAPH1 (diaphanous related formin 1)
- EP300 (EP300 lysine acetyltransferase)
- ESR1 (estrogen receptor 1)
- EVL (Enah/Vasp-like)
- EZR (ezrin)
- F2 (coagulation factor II, thrombin)
- FASLG (Fas ligand)
- FN1 (fibronectin 1)
- GRB2 (growth factor receptor bound protein 2)
- HSP90AA1 (heat shock protein 90 alpha family class A member 1)
- HSP90AB1 (heat shock protein 90 alpha family class B member 1)
- LILRB1 (leukocyte immunoglobulin like receptor B1)
- MSN (moesin)
- NPM1 (nucleophosmin 1)
- PLEC (plectin)
- SERPINF2 (serpin family F member 2)
- SFN (stratifin)
- SQSTM1 (sequestosome 1)
- SRC (SRC proto-oncogene, non-receptor tyrosine kinase)
- SRPK2 (SRSF protein kinase 2)
- STAT1 (signal transducer and activator of transcription 1)
- STAT3 (signal transducer and activator of transcription 3)
- TAP2 (transporter 2, ATP binding cassette subfamily B member)
- TERF1 (telomeric repeat binding factor 1)
- TERF2 (telomeric repeat binding factor 2)
- TK1 (thymidine kinase 1)
- TP53 (tumor protein p53)
- TRAF2 (TNF receptor associated factor 2)
- TRIB3 (tribbles pseudokinase 3)
- VARS1 (valyl-tRNA synthetase 1)
- VCAM1 (vascular cell adhesion molecule 1)
- VCP (valosin containing protein)
- YWHAB (tyrosine 3-monooxygenase/tryptophan 5-monooxygenase activation protein beta)
- YWHAE (tyrosine 3-monooxygenase/tryptophan 5-monooxygenase activation protein epsilon)
- YWHAG (tyrosine 3-monooxygenase/tryptophan 5-monooxygenase activation protein gamma)
- YWHAH (tyrosine 3-monooxygenase/tryptophan 5-monooxygenase activation protein eta)
- YWHAQ (tyrosine 3-monooxygenase/tryptophan 5-monooxygenase activation protein theta)
- YWHAZ (tyrosine 3-monooxygenase/tryptophan 5-monooxygenase activation protein zeta)
